Disease: Flavivirus Infections
Species: Homo sapiens
Database: Rat Genome Database disease ontology annotations
Description: Infections with viruses of the genus FLAVIVIRUS, family FLAVIVIRIDAE.
Identifier: DOID:9004146
Synonyms: Flavivirus infection; Flavivirus infectious disease
Parent terms: is a Flaviviridae Infections
Child terms with annotated genes: tick-borne encephalitis (2); Zika fever (9); Japanese encephalitis (2); dengue disease (22); West Nile fever (12); yellow fever (1)
Evidence codes: EXP inferred from experiment; ISO sequence orthology

Genes annotated directly (2):
- IFNA2 (interferon alpha 2): EXP from CTD PMID:16902856
- PRF1 (perforin 1): ISO PMID:21908734

Further genes annotated to more specific terms (45):
- ATF4 (activating transcription factor 4)
- ATG16L1 (autophagy related 16 like 1)
- CAMK2N1 (calcium/calmodulin dependent protein kinase II inhibitor 1)
- CCR5 (C-C motif chemokine receptor 5)
- CD1D (CD1d molecule)
- CD209 (CD209 molecule)
- CD40 (CD40 molecule)
- CD40LG (CD40 ligand)
- CLEC5A (C-type lectin domain containing 5A)
- CXCR2 (C-X-C motif chemokine receptor 2)
- DDIT3 (DNA damage inducible transcript 3)
- EDEM1 (ER degradation enhancing alpha-mannosidase like protein 1)
- ERN1 (endoplasmic reticulum to nucleus signaling 1)
- F2 (coagulation factor II, thrombin)
- FCGR2A (Fc gamma receptor IIa)
- GC (GC vitamin D binding protein)
- HSPA5 (heat shock protein family A (Hsp70) member 5)
- IDO1 (indoleamine 2,3-dioxygenase 1)
- IFIH1 (interferon induced with helicase C domain 1)
- IFNL1 (interferon lambda 1)
- IL21 (interleukin 21)
- IL33 (interleukin 33)
- IL33R (interleukin 33 receptor)
- IRF5 (interferon regulatory factor 5)
- KIR3DS1 (killer cell immunoglobulin like receptor, three Ig domains and short cytoplasmic tail 1)
- LCN2 (lipocalin 2)
- MAPK8 (mitogen-activated protein kinase 8)
- MAVS (mitochondrial antiviral signaling protein)
- MICB (MHC class I polypeptide-related sequence B)
- MIR146A (microRNA 146a)
- MIR21 (microRNA 21)
- OSBP (oxysterol binding protein)
- PLCE1 (phospholipase C epsilon 1)
- PPP1R15A (protein phosphatase 1 regulatory subunit 15A)
- RFC1 (replication factor C subunit 1)
- RIGI (RNA sensor RIG-I)
- RIPK3 (receptor interacting serine/threonine kinase 3)
- RNASEL (ribonuclease L)
- S100B (S100 calcium binding protein B)
- SLC6A4 (solute carrier family 6 member 4)
- STAT2 (signal transducer and activator of transcription 2)
- STING1 (stimulator of interferon response cGAMP interactor 1)
- TAP2 (transporter 2, ATP binding cassette subfamily B member)
- TLR3 (toll like receptor 3)
- XBP1 (X-box binding protein 1)
